# eNoSc complex

Organism: Xenopus tropicalis
Source: Gene Ontology annotations
Aspect: cellular component
Evidence codes: IBA biological aspect of ancestor

A chromatin silencing complex that recruits histone-modifying enzymes and upregulates silencing of rDNA in response to glucose starvation.

Genes annotated directly (1):
- rrp8 (ribosomal RNA processing 8): part of, IBA

Identifier: GO:0061773
Synonyms: energy dependent nucleolar silencing complex
Parent terms: is a chromatin silencing complex; part of nucleolus
